Organism: Homo sapiens
Source: miEAA, miRWalk GO mature

microRNAs (47):
- hsa-miR-222-3p
- hsa-miR-340-5p
- hsa-miR-485-5p
- hsa-let-7f-2-3p
- hsa-miR-183-5p
- hsa-miR-605-5p
- hsa-miR-18a-5p
- hsa-miR-454-3p
- hsa-miR-98-5p
- hsa-miR-23a-3p
- hsa-miR-214-3p
- hsa-miR-34a-5p
- hsa-miR-15a-5p
- hsa-miR-504-5p
- hsa-miR-92a-3p
- hsa-miR-30b-3p
- hsa-miR-124-3p
- hsa-miR-221-3p
- hsa-miR-130b-3p
- hsa-miR-125a-5p
- hsa-miR-18a-3p
- hsa-miR-331-3p
- hsa-miR-27a-3p
- hsa-let-7b-5p
- hsa-miR-186-5p
- hsa-miR-1-3p
- hsa-miR-193b-3p
- hsa-miR-26b-5p
- hsa-miR-608
- hsa-miR-10b-5p
- hsa-miR-20a-5p
- hsa-miR-200c-3p
- hsa-miR-335-5p
- hsa-miR-150-5p
- hsa-miR-93-5p
- hsa-miR-25-3p
- hsa-miR-324-5p
- hsa-miR-205-5p
- hsa-miR-16-5p
- hsa-miR-612
- hsa-miR-15b-5p
- hsa-miR-1285-3p
- hsa-miR-125b-5p
- hsa-miR-17-5p
- hsa-miR-30d-5p
- hsa-miR-24-3p
- hsa-miR-380-5p

microRNA set: GO0072332 intrinsic apoptotic signaling pathway by p53 class mediator
